# MAX_MCF-7_hg19_2 (part 1 of 3)

Organism: Homo sapiens
Source: Harmonizome dataset ENCODE Transcription Factor Binding Site Profiles
Set type: transcription factor binding site profile
Association: gene-transcription factor binding site profile associations by binding of transcription factor near transcription start site of gene in cell line
Measurement: transcription factor DNA-binding by ChIP-seq

Genes (7688):
SNORD36B, BARHL1, LOC644961, ADGRE5, RILPL2, COX14, STMP1, PLIN2, BOD1, RARS2, ZC2HC1A, CYRIB, CCDC86, DYNC2I1, ZNF544, CCNL2, TRIM71, ESCO1, NME3, FLT3, NOL4L, MYOM1, SKP1, ANKRD46, KIF6,
TBCB, MRM2, KIDINS220, TRAF1, CXorf58, STMN3, CFDP1, RPS20, CFAP418, GPR153, ZZZ3, EIF2AK1, KRT23, ADAMTSL4, EPRS1, TUBB6, SAP30, DCLRE1A, CABLES1, CUL7, CYP51A1, PLCB1, WDR11, ASPH, RBM6,
ZFP91, PDCD4, SKI, RBM3, GPD2, NSUN7, KHDC4, VMA22, SNRPG, EMC7, ATG16L1, TMED7, SMG5, PLD3, MIR554, RPS10-NUDT3, POLE, UBXN1, EIF2S2, ST13, TRNT1, ATP6V1D, WDR31, MAPK8IP3, PHF14,
PFAS, UCHL3, KIF11, RAB30, NAA15, NABP1, CLCN7, WDR43, CUEDC1, NUP62, DCLRE1B, GTPBP10, ITGA11, COIL, CNNM2, ARIH2, ENOSF1, MTR, NFATC2IP, COPS6, LINC02908, USP49, KRIT1, TFIP11, C1D,
CALM3, SLCO4A1, ZNF428, NOL6, MCTS1, MMP25, PVT1, UBE2Z, RLIM, RNF41, ZNF252P-AS1, SURF4, NRBP1, FAM111A, ICE2, PTK6, ADAMTS19, FRAT1, TWSG1, CTDP1, SDF2L1, RPL12, FLVCR2, INO80E, ZNF37BP,
ATP8B1, RSU1, APBA3, RPS23, SPSB2, B4GALT4, BOK, CHPF2, NMNAT1, ARMH3, PSMD12, SCAF1, FAM229B, BRK1, TXNDC17, LRRC73, THRAP3, SRGAP1, PHLDA2, RAB6A, TOR1AIP1, KCNF1, ELMO2, GYS1, SRR,
INO80B, RNASEH2A, PPIF, HAPSTR1, PRKCA, LIMK2, MT2A, PAGR1, IRF6, PAIP1, LNX2, AGBL5, GGH, ZC2HC1C, YARS1, MIPEP, FBXO31, AMDHD2, FAM184B, TIMM9, MGST3, CENPQ, MYNN, GTPBP4, TTC23L,
EFHC1, SMPDL3A, SLC26A1, EIF4ENIF1, EXD1, PRR14L, RHOBTB3, ALDH6A1, TSC2, RIN1, DRC3, MIR636, IKBKG, RIOK2, MANBAL, SUMF1, BANP, PLA2G6, LY6E, KCNK15, ZNF524, PI4KA, PTPN11, HERPUD2, KLF9,
LOC153684, DAZAP1, PAN3, RUSC1-AS1, EEF1D, SYP, SLC25A19, TTC31, NPHP4, S100A13, IRX5, DTWD2, ZCCHC7, VPS50, TFAP2C, BIRC5, HCG11, AKAP1, RPS29, AIMP1, OPA3, FAM174A, KLHL20, ZDHHC4, NRDE2,
CTSL, RCAN1, BCAS2, ST20-MTHFS, GLYR1, ALDH5A1, HIPK1, GSTZ1, NOL11, DTWD1, GATM, ZNF326, MTAP, CATSPERE, ZNF83, TSG101, BLM, VPS33A, RNF166, ARAP1, DEF8, KLHL28, MDM4, ATP5F1A, ATP6V1C1,
CNTD1, IP6K1, NUSAP1, NKIRAS2, GOLGA5, GEN1, SRSF7, PRKAR1B, NR1H3, AXDND1, REPIN1, SMYD5, PREPL, MBTD1, FAM234A, THOC5, CCSER1, GPR39, DCP2, YWHAH-AS1, MCM2, DNAJC9-AS1, SETDB1, NDUFS1, SCAF11,
SOWAHC, C4orf36, NMRAL1, SAMD10, THOC6, KRT19, MIR3143, CC2D2B, MAEA, HNRNPA2B1, GLI4, CLTC, SPAST, TPMT, XIAP, U2AF1, LANCL2, LINC01621, EIF4H, CDK19, DTNB, POLE2, BACC1, LENG1, ZNF205,
AURKA, IK, RP9P, IGFBP1, PTDSS1, TOP2A, GOLGA3, TFF3, MEF2A, ZNF692, RAB5A, ACTR5, NUP107, VPS29, TMEM131L, SASH1, PTDSS2, CMSS1, XPNPEP3, LAD1, LOC100288846, KLHL12, CBS, PKIB, PDZD8,
CGN, DDI2, LOC100132111, IL17D, NSMCE2, ZNF335, TRAP1, SLC25A33, SHC1, FBXL19-AS1, CD47, STX6, FKBP5, SLC6A9, MROH6, MANSC1, MSL2, SDAD1, TAB2, LOH12CR2, CHDH, ELP5, PIGL, GALNT4, KLF1,
ATP1B1, MIR4738, POT1, SLC39A11, CCDC122, HELZ, CTNS, MAIP1, LOC100132215, CNOT7, WASL, ZNF79, PPP1R3B, RPA2, ADCY1, RHPN1-AS1, LINC01465, DNAAF10, NSFL1C, VIRMA, RETSAT, PGGT1B, PTPA, ZNF181, SNRPD3,
RPL39, RASAL1, GHITM, C6orf52, PKN2, XYLT2, STYXL1, CUL5, ASB1, TSPAN13, VRK2, PYDC1, LGMN, AHI1, MANBA, CD320, ATP5MK, ANG, SPIRE1, EWSR1, ADAMTS15, S100A14, ANKRD17, TSPO, EHD1,
TOM1L1, APOM, TIMM8B, DECR1, SRBD1, KATNA1, LNX1, TDG, TBC1D32, PGP, CUTC, RNH1, PPP1R12A, SGSM1, TIMP2, ANAPC1, ADGRE2, NOAZFP, HILPDA, TP53INP1, MMP24, GSK3B, TSPAN14, DEDD2, ZNF318,
SCLY, HPCAL1, SH3BGR, ZCWPW1, ING5, SCNM1, ZFC3H1, AURKB, ZFP36L2, INTS2, HSF1, SYT10, ZNF689, ZDHHC24, MXRA8, H2BC8, CFAP20, SYPL1, NAGLU, LINC01816, HMGN3, RERG, PGM3, MAPK14, MIR3913-2,
SPPL3, DCTPP1, XPR1, MACROD2, RB1CC1, CKS1B, NBEA, FAM219B, WNT2B, MXD1, GCHFR, EXD2, TMEM105, TMEM106B, VAMP2, MIR3199-1, CMTR2, MIR4784, CCDC180, DTD2, PPID, TAPBPL, KLC2, VGLL4, UGDH,
DUSP10, PRKAG2, UQCC5, TFPT, CYB561A3, ZNF768, DNAJC1, ZNF16, ESPL1, UACA, TFRC, URB2, YWHAG, TAF4B, SNHG29, DEPDC5, AFG1L, LARP7, VPS36, CFL1P1, TRIM8, ZNF324B, SERP1, LMBRD1, MIR3175,
UBAC2, CBX3P2, MAD2L1BP, KLRG2, SPTBN2, ICOSLG, AHCYL2, LOC100129361, ASB8, PLOD3, ANXA7, DHFR2, NPRL3, ACBD6, MIR301B, RAD18, AMER1, RPL7, DBP, PNPLA8, PRDM6, F2RL1, ELMO3, CCT2, TSC1,
MGAT4B, ATP6V1G2, AP5M1, KCTD7, DUSP12, PTMA, ARRDC2, ZNF566, VEZF1, PIH1D1, PSMB5, HNRNPDL, ZFYVE19, CLCN6, FZD2, ADAM15, SLC26A4, KCTD20, MAP1LC3B2, STOX1, BORCS8, FDXACB1, CNPY2, SNX3, N4BP2L1,
RYK, TIMMDC1, ZNHIT6, SLC2A13, SETD2, QTRT2, FLJ42351, ACIN1, ACTR3B, ZNF783, ITGB2, COG3, H4C8, ACADSB, HOXA4, DDX39A, ZNF425, SLC9A2, TRIR, TAF2, RTF1, FAM161A, HEATR5B, TRIM65, DHX40,
MIR4505, MDGA1, WWP2, FBXL18, METTL15, MTHFD2, KCTD18, FBXL12, MIR200C, TRMT61A, KTN1, CAMSAP1, HOXC11, COA8, UIMC1, SSR4, DERL1, CLDN9, BAGE, EIF2S1, ALCAM, AIDA, NOL7, SMIM15, PGAM1,
CHCHD6, BATF, LINC01547, MBTPS2, NEK1, CIDECP1, FKBPL, GFM2, BRWD1, INTS8, SCRIB, ZNF282, ZNF767P, PPM1K, PLPP6, PHC3, PXMP2, ZNF766, CFAP251, SACK1A, SP4, GLRA1, SOAT1, RPS16, YIPF4,
ZNF444, GINM1, PJVK, ABHD3, CCND1, PDGFRL, TAF11, LDAH, GCH1, NEK11, PIAS3, TTC3, SH3BGRL2, IPO7, LOC646903, NAGK, HRAS, OGT, PRKCE, ZFP64, GPD1, DYNLT4, TAOK1, LIPT2, OLMALINC,
TEAD2, COPA, MRPS7, ARHGAP10, POC1B, RHEB, DCTN5, SLC35A1, COMMD4, AGO2, WDR35, SEPHS1, MIF, CARMIL3, LOC440700, TAF5L, SIVA1, RPAIN, ARID4B, SPRYD4, AGMAT, GTF3C2, FAM174C, RBBP4, H3C2,
NMD3, PRDX5, DOHH, TRA2B, OSGIN2, PIBF1, CIRSR, LYRM1, ACLY, SLC2A6, OGFOD1, VPS45, SRP19, TSPEAR, MIR484, EIF4B, CCDC14, TDRD12, ZNF239, TRIM33, CAT, CGGBP1, ASB6, ZNF253, RITA1,
SLC38A9, HSF2BP, RAMAC, HIGD2A, ZFAND1, KCNQ1OT1, GSTP1, TAF12, DNTTIP2, STARD5, SHQ1, PPP1R35, MIR3936HG, ZNF3, RNF224, EPC1, ZNF33B, SDHAF2, STAU1, PLAGL1, SLEAR, P4HA1, RHOG, RPS13, DLX2,
EMC6, BBOF1, RNF151, ZBED6, WDR59, NAA30, TRIM56, UCK2, B3GALNT2, CAGE1, CST3, UBA2, ZC3HAV1L, ATF7IP2, MCM4, SLC20A1, ING2, PRORSD1P, CAP1, KDM7A, DOLK, DAPK1, UTP3, SLC35B1, SNORA71D,
MIR3178, BIK, KIAA0753, GORAB, PPA1, TMCO6, EN2, DDX10, BCL10, SRSF5, RAB29, VPS26B, KBTBD2, JKAMP, ING1, ZNF575, PSMD3, PTRHD1, CDC42BPG, TBC1D22A, PTP4A2, TM7SF3, GTPBP1, IFNGR1, KLHL9,
PTER, NT5DC1, GOT2, GNPNAT1, POLR2H, DHRS12, FHIT, SMC1B, SMARCD1, HSF2, SIDT2, TAF7, KCTD21, LOC100130987, PRSS27, KDM4B, LAMTOR5, BAZ1A, BLNK, SLC16A14, SMPD3, ZNF180, SLC25A11, BCAP31, CTC1,
SDR42E1, GSTK1, RLIG1, MARF1, IL17RB, TRAM1, MLX, NTAQ1, ZNF512, MSL3B, SNU13, RFX5, SH2D5, BSDC1, PTGES2, HMGN1, CTNNA1, ADGRG6, GALNS, TXNDC12, USP30, TMEM167B, DUS3L, ICA1L, ERCC8,
ZMYM5, PHLDA3, LOC286190, NR1D1, SEMA4F, AIRIM, ZNF691, CYP1B1, COPS7A, UBE2V1, NDUFA2, ADCK2, DCAF6, MCM3AP, DNAJB6, H2AC4, PRUNE2, PICALM, TPCN1, LAMA5, STARD10, METAP2, PRMT1, CEBPZ, NEAT1,
DDX19A, FOXO3, JTB, NCOR1, SLC25A51, H3-3A, ING4, TRMT6, CPAP, ATP5MG, NUP42, RSAD1, CFAP221, TMBIM4, MRPS2, TFAP4, HNRNPA0, TMEM41B, GPN3, KREMEN2, CRCP, HMGCR, GLOD4, ISCA1, UTP4,
UBA52, IRF2BP2, UQCRB, E2F1, POLR3C, DMAC1, WHRN, TTC28-AS1, FAM161B, ATAD2, BTD, DTNBP1, KCNK12, CEP41, MRTFA, VPS8, TASOR2, LRRC8B, DRG1, DHDDS, LY6E-DT, TOX4, SIX1, DIS3L, DDX49,
RPS8, FAM114A2, ZNF525, FAM151B, TJP1, LOC100288842, CSRNP1, NUP58, SLC25A39, SNX29, NAPA, CIB2, METTL3, COX4I1, DNAAF11, RGS9BP, SNHG6, RSL1D1, ENO4, ALDH3B1, SNORD35B, MIR203A, LOC100506023, RSRC2, PLCL1,
ATP13A1, ZKSCAN2, CCDC59, SMG7-AS1, SGO2, LARS1, C19orf47, PSIP1, STK17B, ID1, EXOG, MRPL36, ZDHHC5, F11R, EIF5A2, SEC24B, H2AC8, KCTD11, GLG1, TTI1, SLCO4C1, SP2, INTS4, TNPO2, NUDT6,
LOC100294362, EIF4EBP2, CUL3, HDDC3, PITRM1, TIGD1, UTP14A, FOXJ3, SMIM29, TMEM35B, PRPSAP1, FKBP10, ABI1, SLC19A2, TFF1, IFRD2, RPP40, RING1, FANCD2, PIGT, CYTH2, CILK1, NSMCE3, TARS3, BAZ1B,
EPS8, NRARP, RRM1, PPAN-P2RY11, CSRNP2, G3BP2, PITPNA, TIMM29, HPS5, GRK6, CEBPA, TOMM20, KDF1, LRRC26, PMS2, ARL2-SNX15, MOCS3, NFKB1, EXOSC6, MAP3K3, ETFA, IDE, LOC100506804, E2F7, PRMT5,
MXD4, TLE1, ZCCHC3, ZNF761, ZNF460, NDUFV3, ITPRID2, SAC3D1, STXBP5L, SOS1, NFATC4, ZFYVE27, XPA, MIMS1, RPL37A, HOXA5, SIX5, SULT2B1, HSPB9, LUC7L2, PRP4K, ZNF484, SCAMP3, ILDR1, TRDMT1,
CTR9, ABI2, RBBP8NL, RAB26, VPS53, ARAP2, GATAD1, BMP8B, CDK11B, RPL27, STUB1, CTHRC1, PKN3, ATG13, ZSWIM6, LOC100134368, APEX1, TP53I3, CTH, FAAH, MTERF2, CENPT, UBALD2, SIK2, TMEM267,
IPMK, GCC1, AQR, LOC100128531, ZNF652, LXN, MTHFD2L, CLP1, MTF2, ABHD13, POLR3GL, TSSK6, FZD8, KLHL36, SNORD59A, OPRL1, ICAM5, DYRK1B, THBS3, HEXB, AGA, IDH3G, EME1, MAN1A2, TGFB2,
TEF, TDP1, GBE1, NAT10, SPSB3, COMMD6, RETREG3, WDR33, CTSA, NFKBIB, PTPN4, SOCS2, HM13, PPL, IPO4, TCEA1, PPP1R26, MPV17, CELF6, CCDC157, BBS10, YPEL1, SOX4, CANX, MKS1,
NME1-NME2, SAYSD1, BOK-AS1, FAM20B, DHX35, SPEN-AS1, DNAJC10, ZNF233, SLC7A6OS, TRIM4, DPY19L4, GTF2E1, DNAJC9, MRPL46, DUSP11, PI4K2B, RUSF1, RAPGEF6, YKT6, RFNG, JMJD8, LSM14A, ZNF260, ABHD11, DSN1,
IBTK, NKPD1, BICD2, RCHY1, ZNRF2, NUP214, SLC38A12, PSMA7, SNORD50A, NDUFAF6, ORC3, DSP, TATDN2, DBNDD2, GASK1A, MST1R, ZCCHC2, ZNF337, PRSS22, PLEC, GPR150, LRRC41, TLL2, PLEKHG2, FTSJ3,
ENC1, MIR148A, ARF6, EP400P1, ARHGAP27P1, ASAH1, TRIM2, ANKRD18B, LIMS1, MRGBP, UBE3C, POC1A, ZNF549, PAWR, CNPY4, KANSL1L, SUPT4H1, UBE2T, B3GNT3, BOD1L1, LYSMD3, RBFA, IMPA2, CAPN10, PPP1R13B,
TMF1, CYP2R1, DOC2A, RNF113A, TP53TG1, MRM3, TEN1, ALG10B, VPS18, USPL1, OSBPL11, PFKL, SENP1, RC3H2, INPP5F, ADAT1, TRADD, DKC1, PYGO2, LYPLAL1, PALB2, FBXO5, ABCC10, DPP9, LOC81691,
RNASEK-C17orf49, CASTOR1, TAF1C, CBR3, PDP1, KHK, TBC1D16, SCRN3, FBH1, ZNF644, MLH3, VDAC1, QPCTL, UBE2J1, RAB18, COMMD5, ARMC3, SRD5A3, ASCL2, LIPA, DIP2C, MRPL51, HNRNPLL, ASB3, MICAL2,
PSEN2, RPL7A, RAB7A, LDAF1, RPL7L1, B4GALT1, EOLA1, FAIM, CHRAC1, ATOSA, RRP9, RIOX2, URM1, FAM50B, CORO7, EPHB3, MIR4761, CLASRP, EIF4G1, SINHCAF, YARS2, HPD, IFT172, GXYLT1, GOLGA4,
SORD, SNORD54, CCM2, IFT81, LUC7L3, POFUT1, PHYH, ELP4, ABHD14B, UNC13D, FAM53C, PPM1B, SNORA64, TMED7-TICAM2, MLXIP, MCM8, ATG3, CEP57L1, ATP2A1, NUDT4, LRFN4, GPATCH4, OSTM1, PRPF38A, RALGDS,
DHRS1, SMARCC2, SLC3A2, FH, AP1AR, RNF38, CARF, LOC100507564, PCNX4, RPRD2, AEBP2, PPAT, UNC50, PNISR, MPC1, EIF3E, SLX4IP, CAPZA2, CPSF2, CFL1, C1orf226, CD164, TARS1, CREB3L4, COMMD3-BMI1,
RAB9A, SNORD75, EMC3, CYB561, YBX2, TLCD1, DUSP14, FBXO42, TMEM39A, AREL1, SIPA1L3, EIF3G, AHI1-DT, PSMB10, ICA1, MTPN, ACTL10, STK32C, MIX23, PSMG4, SPATS2, ABHD2, CALM1, MIR4429, H3P6,
KMT2A, COQ10A, SENP2, SNORA80B, MTERF3, NUP210, EDC4, PKM, DHX34, ZNF37A, ATIC, HERC4, MIAT, IER3, SRSF10, HSDL1, GNB4, KCNG3, TUBB4B, PEX13, ZBED11, DCPS, TBC1D25, SLC12A8, KLC1,
KCNB1, MBOAT7, LOC145783, RDH10, NPNT, VRK3, PDIA5, NINL, STXBP2, NSA2, FAAP100, TSNAX, BRCA2, FAT4, ZNF354A, CEP78, ATP5PB, SNORD63, CALHM2, TEX10, RASSF3, FBXO8, TMX4, LOC100289495, PKP2,
HBQ1, MAPK6, ZNF487, CENPO, EFTUD2, TRPM7, TOMM5, CCDC6, PFDN2, PPME1, ADAM9, ZNF600, TMEM184C, NRAS, PLK2, KLHDC4, THBD, PPIL6, MIR1908, DNAAF3, LRRCC1, PRORP, ZP3, MIR4707, TMEM168,
SNX13, RWDD2A, RPL18, FOXA1, ZNF446, CBX1, CAV2, UBR2, NARF, LOC148413, NOP14-AS1, HAR1B, RHOF, NFX1, CLPX, SNORD77, MRPL24, ENO1, YWHAE, AKAP8L, ZNF607, SPIN1, KCNG1, DAZAP2, PSMB2,
FBXO41, POLQ, FRA10AC1, JPT2, FIG4, MPV17L2, FBL, WASHC2A, RCCD1, TMEM40, POLR3F, ARFGEF2, SPAG7, AP3S1, TEAD1, E2F2, METTL13, H2BC12, STOML2, BORCS8-MEF2B, MFSD8, PAICS, RORC, DCLRE1C, CTTN,
STK11IP, DHODH, PIEZO1, C1orf74, ESRP2, ZNF408, MAP4, PTGR2, FSAF1, CDK4, ATP6V1B2, ANKRD31, SCLT1, CC2D1A, STK11, SAMHD1, EIF1, SERINC1, ZNF280D, IFT43, FANCI, SSBP3, TTC9C, TBC1D9, GLS,
LRIG1, HMGN2, CREBL2, CDC20, PDCD10, NRCAM, TFB2M, HMCES, ZNF2, FARSA, GLO1, ETS2, RPRD1B, RNF144B, BLOC1S1-RDH5, LZIC, ZNF283, CAP2, GNAI2, CACNB3, NAA35, FIRRM, PIAS4, PLP2, TMED2,
BTBD19, ACER2, IDNK, HOMER1, TIMM13, TSACC, ITPR3, LONP1, TMEM216, GTF2I, GPATCH2L, MRPL48, CUL9, MIR2277, GNRHR2, SLC25A46, DYNLRB2, TXNDC9, PGK1, MADD, SEC22C, RPS6KL1, BAGE4, KHDC1, TBP,
ZNF74, WDR81, TMEM123, PPCS, VPS35, TOP1, RAB3GAP2, RASGRP1, ZBTB4, TUSC1, MIR3912, RPL14, KTN1-AS1, P2RX4, NUFIP2, MSX2, AGL, RTL10, MARCHF6, ATP5MF-PTCD1, LOC100505549, WDR36, TGFA, MTFP1, ARHGEF26-AS1,
GPCPD1, ANGEL2, OXNAD1, TDRD3, MC1R, IRGM, CCDC18, LOC100128398, MRPS15, ATXN10, MRPS26, MIR17HG, HIGD1A, ECE1, PELP1, MEPCE, G2E3, FAM86HP, PPP4R3B, P3H4, ZNF562, ANP32E, NAA50, SDHAF1, ZNF148,
OAS3, TENT4A, MBTPS1, PSMA6, GPR148, RRP36, GAPDH, FBXW5, HAUS8, PCBP2, SHISA5, AFG2A, EMC9, MST1P2, DCAF10, RPL10, RBM4B, ARSK, UBE2Q2, CCNK, VPS37D, LAMTOR1, HSP90B1, MOSPD3, PGRMC2,
RACGAP1, CDKL1, TAF6L, COMMD2, YY1, CLCF1, CFLAR, SLC33A2, LOC400548, KLHL21, AHDC1, ADAM10, DFFA, PFN1, RMND5B, GPATCH2, H2BC15, MYO5C, COX6C, EIF3M, BYSL, PLD1, RASEF, CEP250, IKZF2,
ADIRF, HCST, SH2B1, ZNHIT2, RALBP1, STX16-NPEPL1, BNIP5, MRPS25, LOC100507053, UTP18, TMEM183A, DSCC1, NDUFB3, UBE2V2, RBBP5, ZFPL1, WWC1, DDX56, LRRC45, ARIH2OS, OST4, TMEM126B, ANKRD37, HMGN4, PNN,
CDC25A, SEC24A, GIN1, SFSWAP, RPF2, KCNK6, CCAR2, MORF4L2, ELAC2, PPP5C, MIR7-3, LRP10, STRADB, PAPOLA, EPHA6, PPIL4, SLC8A2, NCAPG, WDR53, NIFK, NPL, FRMD5, RMDN3, FSTL3, H4C3,
CZIB, MRPL57, GEMIN5, CIITA, GTF3C4, RPL13A, C19orf53, CNST, PPRC1, MBIP, NUTF2, MICOS13, MTF1, CD63, ZC3HC1, PGAP6, LAMC1, RAB5IF, TAGLN2, CDKL3, FARP1, R3HDM1, ATP8A1, AGAP11, IER2,
PPP4R1, SPIN4, HNRNPA3, MRPL52, GBA1, PC, ECPAS, COX11, YY1AP1, TTC33, HSPB1, TMA7, NAGPA, FAM13A, MIR3610, MLLT10, CDC123, PHTF1, LDLR, PINX1, SIRT1, BICDL1, CD58, PTPN2, GBA1LP,
MORN1, PPM1H, LRRC10B, ZMAT1, CEP290, SLC50A1, XPO5, PCM1, ISY1, COPS9, KRR1, PANK3, CLINT1, OGDH, METTL21A, PPP1R3D, ANAPC4, CYB561D2, EZH2, ADNP, DRC10, AHCYL1, CFAP410, EHD3, GOLPH3,
FLCN, ATF5, HOXC13, ADRM1, RRN3, RIPK2, UBXN2B, NXT1, ADO, SKAP2, SAMD8, METTL17, FERMT2, RIPK4, CDC40, DYRK1A, ARFIP1, HDHD5-AS1, ABCC4, GOLT1B, METTL18, SELENOI, SIKE1, SH2D4B, MRPS11,
ZBTB43, PIGB, LINC02913, FBXO22, SNORD60, CDR2, NAV1, HCFC2, CBX5, ZBED3, DHX8, DZIP3, SEC16A, SMC5, FTO, PTCD3, HSPH1, FLAD1, TEX2, NFIL3, KRI1, MPHOSPH6, CCNO, TAF15, FAM120B,
SMC1A, NCAPD3, TAX1BP3, MIR4488, ASL, VASP, RAD23A, PRDX1, DOP1A, DCP1A, SMIM14, PRMT6, ALDH18A1, EPN3, HSPE1, ADAMTS17, B4GALT7, DPH2, TARBP2, CCNDBP1, MIR4442, SMCHD1, C20orf144, MRPL38, LIN7C,
FRMD3, CENPBD1P, LETM1, HIVEP1, TAB1, SNORA26, WDR26, SNRPD2, PRPF39, KIAA1958, FOXK1, UCHL5, SRM, FJX1, PARL, TFAM, GM2A, TENT5A, MCCC2, ST7L, SUGCT, RIC1, PRR14, MGME1, SNORD45A,
SLC35F6, TRIM44, MMAA, OARD1, CUX1, ECI1, TOR3A, PPWD1, USF3, EFNA1, NR6A1, CTU1, SLC35B2, THNSL1, DUS4L, EBAG9, DYNLT2B, TMEM17, CCDC9, ARMC7, QNG1, MIR4453HG, TMEM109, TDP2, FRYL,
SLC25A10, SNORA11B, BLOC1S5, MBNL1, MAZ, RBAK-RBAKDN, VPS16, RPIA, SNORD42B, DNAAF8, FIZ1, B9D1, WRAP73, UGT1A6, MCEE, HSCB, MIR1253, TMC5, DNAH7, ESD, NCOA6, DNAAF19, FZD6, NACC1, TCHHL1,
RXYLT1, LSM3, EDN1, PRH1-PRR4, MIR4470, RBM27, ASB7, GFM1, GANC, PCED1A, POLH, SAXO6, SSBP2, NUP205, MIR4482, ITGA2, CEP83, VPS35L, NCOA4, MIRLET7I, LZTR1, MRPS5, TMEM18, USE1, DOK7,
RSBN1L, SPRYD7, MRPL12, ERCC6L2-AS1, CYP20A1, TSNAXIP1, GMPS, ABT1, SNAI3, RPS6KA5, ARFGAP1, CPEB3, MCTS2, OSCAR, BRAT1, NLE1, EPHA7, WDR3, EXOC3-AS1, DNAJC25, TRIM23, TRIAP1, MFAP1, RAD17, GTF3A,
CCNF, CAMKMT, DDX41, ZFPM1, PRCP, ZNRF3, EPHA4, SAXO2, WBP2, MAP3K7, ODAD4, C4orf33, ENAH, FANCF, PCMT1, ZKSCAN5, DNAJC27-AS1, TTLL5, PIGP, RPL34, PRDM15, HNRNPL, GART, MCRS1, ERN1,
POU2F1, ZSWIM8, DCBLD1, MRPS23, IST1, SYVN1, FUT9, MCIDAS, PSMA5, ARRB1, DPP8, TET2, CLPB, MIR3655, MRPL17, EPOP, KNL1, GPRASP3, CEP20, MRPS31, PYGB, GATAD2A, CCT6A2P, RAB40C, ANXA2R,
ALDH9A1, CCDC191, HPDL, TOM1L2, FIBP, ENTPD7, SEC24B-AS1, LATS2, TRIP6, SYNGR2, IPO11, LARP1, FABP5, CEP112, ARV1, KIZ, PNKD, NUDT3, SSB, NEDD8, B4GALT3, IL4I1, CFAP97, STX10, RBSN,
EFEMP2, SCAMP2, TMTC3, HES3, CYFIP2, TRAPPC3, SAMD15, FKBP3, ERO1A, DOCK1, UNK, APBB3, NFAT5, BIRC3, UFC1, ADPRH, E2F8, VDR, EPB41L4B, WDR25, VAPB, STK4, GINS3, HERC3, SCYL3,
DDX60L, GSC, CA2, SNHG1, DMTF1, CDT1, NUDT1, MBLAC2, PPM1L, PRELID1, KLHL18, RUVBL1, TRIM25, PRMT7, TMEM185B, DIS3, DYNC1I2, PLEKHF2, DHX29, EIF3D, ATP6V1A, STAT3, PDRG1, SPRY4, MRPL2,
SEC24D, SREBF2, RSRC1, PSMG3, RAE1, RAB3A, RABIF, SECISBP2, MED13, SPRED1, TMEM184A, METTL25, CEP162, UBE2N, WIPI1, ZNF184, ATP6V0C, ATPSCKMT, UTP15, NDUFC2, SAMM50, POLR1C, LSR, IPO13, KIAA0319L,
DAP3, TBCCD1, LOC100507250, TMCO4, ATXN2, YDJC, MTRF1L, LYRM7, FASTKD4, UNC13B, EIF3J, DCTN1, UTP23, CAMK2N2, ZSCAN25, CHMP4A, FAAP24, TMCO1, POLG2, SLC35E1, CSNK1G1, PPARGC1B, SDR39U1, TAF1D, MSI2,
IQCB1, CPLANE1, POLR1G, ARRDC4, MB21D2, CBR1, PYGL, ARL4A, PYM1, FANK1, MTG1, USP5, PWP2, CDK13, HGS, ZNF646, GPBP1, MIR4729, ENOX1, C14orf119, MAP4K5, DNAAF6, CENPF, LOC344967, SRFBP1,
SKIC8, NFE2L1, TSFM, ZNF302, EEPD1, BIRC6, NVL, SHMT1, IFT38, ISYNA1, HNRNPAB, ARSD, PEX19, TBC1D5, IVD, EEF1AKMT3, ULBP1, CALHM6, TMEM64, SLC35F5, RNASEH2C, PIGH, CCT4, EFCAB14, PIMREG,
CDC5L, BRMS1, CCNYL1, TBCK, CSTF3, SNX4, ISG15, TTC8, DPP7, TOMM70, OSBPL10, AKAP9, ATP5F1C, CASP9, AP3S2, RPL15, ZNF485, RDH14, TUG1, ASAP1, PDXP, ZNF354C, THUMPD3, FBXO9, CTDSP1,
FREM2, PHF5A, DCBLD2, VCL, LINGO1, HBEGF, GLUD1, ZNF202, TBCC, TRIP13, SLF1, PXT1, WDFY2, S100A11, PIH1D2, SGSH, CPNE1, IRF1, ASS1, DUSP7, CRY2, SNX14, IMMT, HNRNPH3, CDK5RAP1,
MPG, JDP2, NBPF3, NSMCE4A, NKX3-2, RMC1, CDKN3, TENT4B, SHLD2, SNRNP70, BCAS3, UQCRQ, SERF2-C15ORF63, HADHA, IER5L, MARCHF3, COQ4, SESN1, TCERG1, TRAPPC2L, EPB41L4A, DCAF11, LOC100130880, PIGW, KAT6B,
TTC9B, LRP8, MSH6, USP4, TBC1D31, HSPA4L, PIAS1, EEFSEC, FAM81A, MAP6D1, ELK4, RRAGA, METTL1, SDE2, ERGIC1, TTLL11, ZNF581, IL12A, KBTBD7, MRPL3, GEMIN4, NR1D2, PFKFB3, DEAF1, BTG1,
SUGP2, MIR4453, EFNB2, TMEM68, SERINC5, MTIF3, OSCP1, ONECUT1, DNAJB12, PEMT, PARP2, SCHIP1, RTKN, ABL1, ERICH6, THAP2, PTPN3, IQCK, GRN, GET3, SPOUT1, KARS1, RUNDC3B, MBD5, E4F1,
NAA20, CFAP210, LOC100287944, ASF1B, CELSR3, TTC23, TAF1A, CTU2, POLR3D, RPS15, ANKRD39, ERMARD, TYW5, UBP1, SCAMP1, COQ2, DENND4B, PYROXD2, ARL5A, TEAD3, ZSCAN2, CSTB, PRC1, CHLSN, PCF11,
TMEM230, MIR19A, CDC45, SNAPC5, SCAND1, TMUB1, SUB1, SMAD3, SERPINA5, LINC00511, SLC38A1, DPCD, FZD9, ZG16B, CAMLG, RPL17-C18orf32, MIR193A, UFD1, CCNB2, DARS2, ARL2, TMEM243, RSPH6A, ATP6V1H, KAZALD1,
MAP3K14, DNAJA3, TAF9, MMP15, RGS16, VCPKMT, ATOSB, EGLN2, ZHX1-C8orf76, TPM1, UBE3D, ZNF574, MINDY2, SF3B5, HSP90AB1, SERBP1, INKA2, SLC12A2, TNFRSF12A, TIPIN, MAMLD1, NEIL2, PNRC1, GALK1, ZBTB6,
NAPEPLD, PHF10, TMEM127, C12orf43, NSD1, NOB1, CCDC90B, RCOR3, YME1L1, SP9, NUS1, KIFBP, GDAP2, ASH2L, ZNF619, TEX14, HES1, NAF1, EIF5, MFAP3L, STAT1, MEN1, CCDC28B, H4C4, CCNT1,
PTPRK, EEF1AKMT1, STX2, THOP1, RAN, SPEN, UBE2S, ATAD2B, LOC283332, PTPMT1, MIR1292, PTGES3, ZNF572, METTL2B, PRELID2, RAB36, NUP88, NMT1, MIR320A, IL10RA, HYOU1, PYCR2, PRLR, JUP, RCE1,
RALA, C2orf15, CNOT6, NOXA1, FKBP9, FAH, TCEAL1, LAMTOR4, TMEM63A, PCIF1, EMC2, CENPH, MEF2D, SCFD1, NFIC, FARS2, RPS26, AUP1, PRSS36, MTRR, CEP63, NEK7, PPIB, LRRC8D, GLRA3,
JAG1, LINC00265, METTL16, ASXL2, KLK6, RNF2, SLC60A2, TGFB3, ANKRD36BP2, ZNHIT1, MRPL16, RPN2, CDC7, GLB1L2, ABCA3, YBX3, LRRC27, PRDM2, PCNP, SAR1B, MFSD11, BRWD1-AS1, SLC30A6, KIAA1586, ABTB2,
RNF149, KCNJ11, MRPS18C, ARFRP1, SGTB, BRI3BP, CARS1, HBP1, SAE1, DHX33, TTC27, RUVBL2, TIGD5, C9orf43, DPYSL4, ANKEF1, CYB5D1, SDC2, FAM131A, VGF, EBF2, CHST12, MYEF2, PRICKLE3, RAD52,
LOC100505795, AFG3L1P, C15orf61, CASC3, FAN1, TEAD4, MIR3153, COQ10B, SPR, MECR, GNL2, NEMF, TGIF2, RNF39, SEPTIN2, C6orf120, MRFAP1L1, USP45, PEX10, EIF2B5, WBP1, CDK7, OTX1, PCBD2, STX4,
FNTA, CCT8, ID2, H2BC10, SLC11A2, LOC647323, DNPEP, MED20, LATS1, ASCC2, LOC100131691, PIGU, ERBIN, PEX14, NCBP2, MZT1, IP6K2, ZNF324, RPS15A, TNFAIP8, CCDC163, LRRTM3, PPP1R12B, BMP6, STAM2,
SLBP, RACK1, PGM2, MAPKAPK3, GEMIN7, SMPD4, PUS7, GORASP2, IL13RA1, ZC3H3, SFR1, ITPKA, ANKRD34A, TEX264, ZNF595, ZBTB42, AATF, GLE1, MGAT2, TSEN54, ESRP1, SOWAHB, HIVEP2, TMEM59, ANKRD28,
MYH7B, IMPACT, SOCS1, ELP1, TRIM32, ZMYND12, TMTC2, PET117, ANKRD34B, FAM91A1, MEX3C, DCAF7, EIF2S3, TESMIN, ULK1, HMOX2, FMNL2, PCMTD1, LOC100288748, CCNT2, TMEM231, POU6F1, ZDHHC21, NSUN6, NCAPD2
